Organism: Mus musculus
Source: MSigDB 2026.2.Mm, GO biological process

Members (12):
- Akt1 (Akt serine/threonine kinase 1)
- Car3
- Ddr2 (discoidin domain receptor family, member 2)
- Glrx (glutaredoxin)
- Hgf (hepatocyte growth factor)
- Hk3 (hexokinase 3)
- Hsph1 (heat shock 105kDa/110kDa protein 1)
- Met (met proto-oncogene, receptor tyrosine kinase)
- Park7 (Parkinson disease (autosomal recessive, early onset) 7)
- Pink1 (PTEN induced putative kinase 1)
- Rack1 (receptor for activated C kinase 1)
- Trap1 (TNF receptor-associated protein 1)

Gene set: GOBP_NEGATIVE_REGULATION_OF_HYDROGEN_PEROXIDE_MEDIATED_PROGRAMMED_CELL_DEATH
negative regulation of hydrogen peroxide-mediated programmed cell death
Exact source: GO:1901299
